# protein-L-histidine N-pros-methyltransferase activity

Organism: Caenorhabditis elegans
Source: Gene Ontology annotations
Aspect: molecular function
Evidence codes: IBA biological aspect of ancestor; IEA electronic annotation

Catalysis of the reaction: L-histidyl-[protein] + S-adenosyl-L-methionine = N(pros)-methyl-L-histidyl-[protein] + S-adenosyl-L-homocysteine.

Genes annotated directly (1):
- metl-9 (DREV methyltransferase): enables, IEA; IBA

Identifier: GO:0106370
Parent terms: is a N-methyltransferase activity; is a protein methyltransferase activity; is a S-adenosylmethionine-dependent methyltransferase activity
